Organism: Arabidopsis thaliana
Source: Gene Ontology annotations
Aspect: molecular function
Evidence codes: IBA biological aspect of ancestor; IEA electronic annotation

Genes annotated directly (1):
- AT5G60590: enables, IEA; IBA

GO term: L-threonylcarbamoyladenylate synthase activity
Catalysis of the reaction: L-threonine + hydrogencarbonate + ATP = L-threonylcarbamoyladenylate + diphosphate + H2O.
Identifier: GO:0061710
Parent terms: is a nucleotidyltransferase activity
